# Fatty acyl-CoA reductase 1 deficiency ORPHA:438178

Organism: Homo sapiens
Source: Enrichr library Orphanet Augmented 2021
Set type: genes associated with a disease
Resource: http://www.orphadata.org/

Genes (101):
SENP6 PRPF39 GPD2 PPP1CB FAR1 AQR EXOC1 DDX3X PPP4R2 GTF2A1 OSBPL8 WASHC4 BCLAF1 NUP58 FRYL FAM199X NUFIP2 ACER3 MAP3K7 MYSM1 TRAPPC13 TNPO1 STXBP3 PAPOLA RLIM
GPR180 KPNA4 GALNT7 TRAPPC8 YTHDC2 XPO1 SP3 ZBTB6 STRN ARFGEF1 UHMK1 STK38L STAG2 PTAR1 FBXO30 ACAP2 RHOT1 FAM91A1 MBOAT2 DNM1L PPP1R12A DPP8 U2SURP CNOT6 SNX13
ZDHHC17 PRP4K EXOC5 PHIP ZNF24 TASOR ZNF207 SOCS4 ZFYVE16 PPP6R3 PPIP5K2 MTMR6 SPAST DCUN1D1 INTS6L DCP2 OTUD6B C2CD5 SLC25A36 RPAP3 SUZ12 GABPA TRAPPC11 INTS8 ZBED5
SPTLC2 ERBIN OPA1 CUL5 PHF20L1 RC3H2 NSD1 MARCHF7 EEIG2 ROCK1 MTPN SACM1L TMX3 SCYL2 DNAJB14 PKN2 RBM27 UBA6 GPBP1 TRIP12 PGGT1B ZDHHC20 ATP11B ZRANB2 SMARCA5
BRWD3
